GO term: H2A-H2B histone complex chaperone activity
Species: Xenopus tropicalis
Database: Gene Ontology annotations
Description: A histone chaperone that carries a H2A-H2B histone complex.
Identifier: GO:0000511
Synonyms: H2A-H2B histone carrier activity
Parent terms: is a histone chaperone activity
Aspect: molecular function
Evidence codes: ISS sequence or structural similarity

Genes annotated directly (1):
- nap1l1 (nucleosome assembly protein 1 like 1): enables, ISS
